# renal tubular transport disease

Organism: Rattus norvegicus
Source: Alliance of Genome Resources disease annotations
Evidence codes: IDA direct assay; IEA electronic annotation

Genetic defects in the selective or non-selective transport functions of the KIDNEY TUBULES.

Associated genes (4):
- Clcn5 (Cl-/H+ antiporter 5): implicated, IDA PMID:12475763
- Cldn16 (claudin 16): implicated via orthology, IEA based on CLDN16 (Hsa)
- Slc22a12 (solute carrier family 22 member 12): implicated via orthology, IEA based on SLC22A12 (Hsa)
- Auh (AU RNA binding methylglutaconyl-CoA hydratase): implicated via orthology, IEA based on AUH (Hsa)

Further genes annotated to more specific terms (81):
Clcnkb, Pdzk1, Slc4a10, Nr3c2, Fxyd2, Avpr2, Atp6v0a1, Slc1a1, Scnn1g, Ca2, Nedd4, Cldn19, Slc16a12, Slc4a11, Ctsb, Slc4a4, Stk39, Dmp1, Slc4a2, Phex, Wnk4, Ehhadh, Fgf2, Slc12a3, Hecw1,
Slc34a1, Slc36a2, Egf, Ocrl, Rhcg, Slc3a1, Nherf1, Hnrnpf, Slc4a7, Wnk3, Clcnka, Hnf4g, Tcirg1, Ndufaf6, Slc34a3, Slc5a2, Hnf4a, Cyp11b2, Nherf4, Lrp2, Slc12a1, Bcs1l, Wnk1, Atp6v1b1, Gatm,
Cnnm2, Nherf2, Atp6v1b2, Scnn1b, Slc4a1, Rragd, Itch, Slc6a19, Cul3, Maged2, Slc4a8, Wwp1, Scnn1a, Slc7a9, Clcn3, Fgf23, Whamm, Fam20c, Slc4a9, Kcnj1, Wwp2, Nedd4l, Wnk2, Klhl3, Atp6v0a4,
Clcn4, Slc4a3, Ctns, Slc4a5, Camkmt, Bsnd

Identifier: DOID:447
Synonyms: inborn renal tubular transport disorder; Kidney Tubular Transport, Inborn Error; Kidney Tubular Transport, Inborn Errors; Renal Tubular Transport Errors; renal tubular transport, inborn error; renal tubular transport, inborn errors
Parent terms: is a kidney disease; is a inherited metabolic disorder
Child terms with annotated genes: Gitelman syndrome (4); Liddle syndrome (9); Dent disease (4); renal hypomagnesemia 5 with ocular involvement (1); renal hypomagnesemia 4 (1); renal hypomagnesemia 6 (1); renal hypomagnesemia 2 (1); renal hypomagnesemia 7, with or without dilated cardiomyopathy (1); hypophosphatemic nephrolithiasis/osteoporosis 2 (4); Donnai-Barrow syndrome (1); X-linked nephrolithiasis type I (1); nephrogenic syndrome of inappropriate antidiuresis (1); iminoglycinuria (1); oculocerebrorenal syndrome (2); Fanconi syndrome (9); renal tubular acidosis (19); Bartter disease (6); pseudohypoaldosteronism (11); Renal Aminoacidurias (6); Familial Hypophosphatemia (8); renal glycosuria (3)
